PMC12486367-Supplementary_Data2.pdf-407-ZNF792_ZNF792
Homo sapiens, Harmonizome dataset Rummagene Transcription Factor Associations 2026

Study: PMC12486367
Set type: transcription factor
Association: gene-transcription factor associations from automated text-mining of biomedical literature
Measurement: association by text-mining

Genes (59):
- ABHD8 (abhydrolase domain containing 8)
- ABRACL (ABRA C-terminal like)
- ATP5F1B (ATP synthase F1 subunit beta)
- ATP5ME (ATP synthase membrane subunit e)
- ATPAF2 (ATP synthase mitochondrial F1 complex assembly factor 2)
- ATXN1L (ataxin 1 like)
- BARX1 (BARX homeobox 1)
- BET1L (Bet1 golgi vesicular membrane trafficking protein like)
- BRD8 (bromodomain containing 8)
- CDK19 (cyclin dependent kinase 19)
- CLPTM1 (CLPTM1 regulator of GABA type A receptor forward trafficking)
- CMC4 (C-X9-C motif containing 4)
- CYP2E1 (cytochrome P450 family 2 subfamily E member 1)
- DGUOK (deoxyguanosine kinase)
- DNAJB14 (DnaJ heat shock protein family (Hsp40) member B14)
- EIF4B (eukaryotic translation initiation factor 4B)
- FAXDC2 (fatty acid hydroxylase domain containing 2)
- FGD1 (FYVE, RhoGEF and PH domain containing 1)
- GABBR1 (gamma-aminobutyric acid type B receptor subunit 1)
- GATM (glycine amidinotransferase)
- GOLT1B (golgi transport 1B)
- GPRC5B (G protein-coupled receptor class C group 5 member B)
- HCFC2 (host cell factor C2)
- HLA-DPA1 (major histocompatibility complex, class II, DP alpha 1)
- ICE2 (interactor of little elongation complex ELL subunit 2)
- IL17RB (interleukin 17 receptor B)
- JADE3 (jade family PHD finger 3)
- LSM10 (LSM10, U7 small nuclear RNA associated)
- MALRD1 (MAM and LDL receptor class A domain containing 1)
- MPDU1 (mannose-P-dolichol utilization defect 1)
- MTERF4 (mitochondrial transcription termination factor 4)
- MTMR1 (myotubularin related protein 1)
- NCAPH2 (non-SMC condensin II complex subunit H2)
- PANX2 (pannexin 2)
- PAXIP1 (PAX interacting protein 1)
- PGGT1B (protein geranylgeranyltransferase type I subunit beta)
- POLB (DNA polymerase beta)
- PRIMPOL (primase and DNA directed polymerase)
- PRNP (prion protein (Kanno blood group))
- PSMB7 (proteasome 20S subunit beta 7)
- PSMD5 (proteasome 26S subunit, non-ATPase 5)
- RANBP17 (RAN binding protein 17)
- RGS9 (regulator of G protein signaling 9)
- RP9 (RP9 pre-mRNA splicing factor)
- RRAGB (Ras related GTP binding B)
- RSL1D1 (ribosomal L1 domain containing 1)
- SLC25A13 (solute carrier family 25 member 13)
- SLC26A11 (solute carrier family 26 member 11)
- SLC35D4 (solute carrier family 35 member D4)
- SMIM26 (small integral membrane protein 26)
- SUDS3 (SIN3A corepressor complex component SDS3)
- TERF1 (telomeric repeat binding factor 1)
- TNNT2 (troponin T2, cardiac type)
- TPP1 (tripeptidyl peptidase 1)
- TRMT44 (tRNA methyltransferase 44 homolog)
- ZMYND15 (zinc finger MYND-type containing 15)
- ZNF404 (zinc finger protein 404)
- ZNF568 (zinc finger protein 568)
- ZNF584 (zinc finger protein 584)
